# proventricular ganglion

Organism: Drosophila melanogaster
Source: Alliance of Genome Resources curated wild-type expression

Ganglion of the embryonic and larval brain, that is attached to the proventriculus.

Genes expressed here (1):
- Ret (Ret oncogene): (first instar larval stage, in situ reporter) PMID:26053861; (embryonic stage 17, RNA in situ) PMID:26053861; 1 more

Further genes annotated to more specific terms (7):
ab, ChAT, Ddc, Dscam1, Gr43a, pk, tup

Identifier: FBbt:00005761
Synonyms: PG; ventricular ganglion
Parent terms: is a ganglion; part of stomatogastric nervous system
Child terms with annotated genes: embryonic/larval ventricular ganglion (6); embryonic proventricular ganglion (2)
